Term: intestinal epithelium
Species: Sus scrofa
Database: TISSUES (Jensen lab), knowledge channel; confidence from 1 to 5
Description: The endodermally-derived epithelium of the intestine varies considerably, but the absorptive epithelium of small intestine is usually implied.
Identifier: BTO:0000781
Parent terms: is a epithelium; part of intestine
Aspect: BrendaTissueOBO

Genes annotated directly (2):
- ANXA4 (annexin A4): confidence 4, UniProtKB-RC
- S100A10 (S100 calcium binding protein A10): confidence 4, UniProtKB-RC
